# BISACODYL

Organism: Homo sapiens
Source: DGIdb

Targets (4):
- CYP3A4 (cytochrome P450 family 3 subfamily A member 4): DTC
- GPR55 (G protein-coupled receptor 55): DTC
- TSHR (thyroid stimulating hormone receptor): DTC
- AR (androgen receptor): DTC
